# ZKSCAN1 (zinc finger with KRAB and SCAN domains 1)

Organism: Homo sapiens
Source: ChEA3 tissue library, brain
Content: genes co-expressed with the factor in samples of this tissue

Co-expressed genes (300):
BAZ2B, TTC3, WSB1, KDM5B, FNBP1L, PNISR, TNRC6B, DCX, KMT2E, SOX4, RFX3, ZNF638, CLN5, CCDC88A, CFAP69, ARID1B, ZNF532, ZSCAN30, FSIP2, WDPCP, ZBTB20, ZNF292, CHD9, ITGB8, SFT2D2,
NREP, TMEM212, ZC3H11D, ARHGAP15, BLOC1S6, ROBO2, RPAP2, NSD3, TMEM182, FAM241A, SETD5, APOL4, RP11-124L9.2, HTN1, PBX1, ZNF382, KMT2C, PTPRG, LCOR, UBN2, TP53BP1, ZMYM2, ASTN2, AGO3, DOCK7,
TET2, TIGD1, FRK, OGA, RDH16, PCDHA4, KIDINS220, ODF2L, CYSLTR1, SPAG9, JAKMIP2, HELZ, ZNF451, BMS1P1, SULT1B1, RBM5, REV3L, GADL1, AKR1B15, PHIP, PPIP5K2, CEP170, TCAF2, MDM4, MAGI1,
ASB3, TMEM45A, MORC4, POLR2J3, SLC22A25, ZNF117, CHD2, ZMYND8, TBC1D8B, POTEC, RASEF, ZNF445, WDR19, PARP15, CCDC30, BIRC6, RP11-526A4.1, TIA1, TUBA1A, ZNF471, ATM, GALR1, PGAP1, UBXN7, MYLK3,
SMG1, DNAJC10, SNTG1, SOX6, RSPRY1, KPNA5, LDHAL6CP, ATP10B, SBF2, KCNE4, ZNF562, POGZ, LRP6, ADAMTSL3, ANKRD10, KMT2A, ZFHX4, CCDC125, VPS13C, NAIP, SREK1, FBXO15, HELB, CFLAR, RP11-749H20.3,
AP002962.1, MIPOL1, N4BP2L2, ANKRD36C, AL023806.1, RP1-274L7.4, ADNP, ATP9B, SCN3A, KLRD1, FAM228B, UBR5, DDX6, MATR3, MEIS2, ORC4, KYNU, PPP1R12A, HSD17B2, NOPCHAP1, MACF1, RP11-484L7.2, DPYSL2, DDX5, REL,
RIMKLB, TECRL, MYEF2, SPEN, NBEAL1, AFDN, CHD7, ZBTB37, ERVW-1, DAAM1, CYP3A5, NF1, FGD4, KLHL24, EYS, HTN3, KANSL1L, ZNF528, TAOK1, SBNO1, ACSM2A, ZNF37A, TBCK, INTU, TOGARAM2,
HMGCS1, LRCH3, XAF1, IGDCC4, FAM117B, CEP350, EPPIN, ANKRD36, CSNK1A1, SNCAIP, DST, SHPRH, JMJD1C, NEDD4, KIAA1328, ANKRD12, OPHN1, IL1RAPL1, AC008072.1, PHC3, TANC2, MOB1B, SPATA6L, AFF4, SLFN12L,
TOR1AIP2, DCC, MGA, MED13, SRGAP2C, MRPL42, ABCC9, CCDC82, PAXBP1, MBD5, HOOK3, PCM1, XPR1, TULP4, ANKRD50, RBM6, WFDC11, CFAP54, CPLANE1, LRP12, GSE1, ALPK1, TEX35, ZBTB10, CBX5,
SYNE2, TCF12, AKAP13, FZD3, NEMF, ANGPTL1, ICE2, ARIH1, ZNF91, GPATCH2L, ANKRD36B, ROBO1, CASP2, NAV3, NUDT3, SON, CCDC122, HLA-DQA1, PATE4, RP1-76C18.1, RP11-536C10.3, STON2, SHISA9, DZIP3, RP11-153M7.3,
TTC28, IQCF3, THRAP3, SLC4A8, PCDHGA8, UBR2, SHC4, MARCHF6, ADH4, SDCCAG8, AGO4, MAP1B, ZNF621, ANKIB1, CHD6, NXNL2, NBPF14, NAV1, PHF21A, HACD3, WNK3, WHAMMP2, RP11-10O17.1, ABCA1, ARMCX4,
SALL3, KAT6B, VPS13B, SEMA6D, ADAM32, PKD1L2, KDM5A, ESCO1, REXO1L1P, DLG5, KCNT2, KIAA1549, CROCCP3, RP11-206L10.2, ASB4, OLA1P3, ZNF254, ZNF8, EFCAB3, CCDC66, PAK3, RP5-1000K24.2, WHAMMP3, KLF12, FRYL
